Organism: Homo sapiens
Source: Gene Ontology annotations
Aspect: molecular function
Evidence codes: IBA biological aspect of ancestor; IDA direct assay; IEA electronic annotation; IMP mutant phenotype; ISS sequence or structural similarity; NAS non-traceable author statement; TAS traceable author statement

Genes annotated directly (22):
- ABCF1 (ATP binding cassette subfamily F member 1): enables, TAS PMID:9790762
- CPEB1 (cytoplasmic polyadenylation element binding protein 1): enables, IBA
- CPEB2 (cytoplasmic polyadenylation element binding protein 2): enables, IBA
- CPEB3 (cytoplasmic polyadenylation element binding protein 3): enables, IDA PMID:22711986; ISS; IBA
- CPEB4 (cytoplasmic polyadenylation element binding protein 4): enables, IBA
- EEF1A2: enables, NAS PMID:8812466
- EEF1D: enables, TAS PMID:8334168
- EEF2K: enables, TAS PMID:9144159
- EIF1: enables, TAS PMID:10347211
- EIF1AX: enables, TAS PMID:8106356
- EIF2B3: contributes to, IDA PMID:10900014
- EIF2S2: enables, TAS PMID:10805737; TAS PMID:3044606
- EIF2S3: enables, IDA PMID:10900014; TAS PMID:8106381
- EIF4A1: enables, TAS PMID:10880459; TAS PMID:3215517
- EIF4E2: enables, TAS PMID:9582349
- EIF4G1: enables, TAS PMID:10880459; IMP PMID:18426977; TAS PMID:9857202; IEA
- EIF4G2: enables, IDA PMID:16289705; TAS PMID:9049310
- EIF4G3: enables, TAS PMID:9418880; IEA
- EIF4H: enables, TAS PMID:9516461
- GCN1 (GCN1 activator of EIF2AK4): enables, NAS PMID:9234705
- MTIF2: enables, TAS PMID:7829522; ISS
- MTIF3: enables, IDA PMID:12095986

GO term: translation factor activity, RNA binding
Functions during translation by binding to RNA during polypeptide synthesis at the ribosome.
Identifier: GO:0008135
Parent terms: is a translation factor activity
